Organism: Saccharomyces cerevisiae S288C
Source: Saccharomyces Genome Database phenotype annotations

Genes whose perturbation gives this phenotype (3):
- CPP3 (cysteine-rich palmitoylated domain-containing protein CPP3): null, classical genetics, decreased resistance to an alkaline environment with a reduced cell concentration in cells treated w PMID:39590716
- ECM8 (Ecm8p): null, classical genetics, decreased resistance to an alkaline environment with significantly reduced cell concentration in cel PMID:39590716
- PPN2 (putative serine/threonine-protein phosphatase): null, classical genetics, decreased resistance to an alkaline environment in cells treated with 40-80 mM KOH PMID:39590716

Phenotype: alkaline pH resistance: decreased (potassium hydroxide)
Parent terms: is a alkaline pH resistance: decreased
